Limbal edema
Homo sapiens, Human Phenotype Ontology gene annotations

Swelling of the margin of the cornea overlapped by the sclera.

Identifier: HP:0025349
Synonyms: Limbal oedema
Parent terms: is a Abnormal corneal limbus morphology

Genes with this phenotype in their diseases (1):
- SERPING1 (serpin family G member 1): Hereditary angioedema type 1 (ORPHA:100050, very frequent)
